# abnormality of permanent molar morphology

Organism: Homo sapiens
Source: Harmonizome dataset HPO Gene-Disease Associations
Set type: phenotype
Association: gene-phenotype associations by mapping disease genes to disease phenotypes
Measurement: association by data aggregation

An abnormality of morphology of permanent molar. (Human Phenotype Ontology, HP_0011071)

Genes (19):
DLX3, EDA, FGF10, FGF23, FGF3, FGFR2, FGFR3, FLII, GALNT3, GJA1, IFT122, IFT43, KL, OCRL, RAI1, SMOC2, TP63, WDR19, WDR35

Link: http://compbio.charite.de/hpoweb/showterm?id=HP:0011071
